platelet-type bleeding disorder 17
Homo sapiens, GenCC gene-disease validity submissions

Identifier: MONDO:0008553

Genes (1):
- GFI1B (growth factor independent 1B transcriptional repressor): definitive (autosomal dominant, ClinGen) PMID:11825872 PMID:23927492; strong (autosomal dominant, Labcorp Genetics (formerly Invitae)) PMID:23927492 PMID:24325358; strong (autosomal dominant, PanelApp Australia) PMID:11825872 PMID:23927492; limited (autosomal recessive, PanelApp Australia) PMID:11825872 PMID:23927492
